Disease: Primary angle-closure glaucoma
Species: Homo sapiens
Database: DisGeNET, all sources
UMLS: C0017606
Class: Disease or Syndrome

Score 0.1 to 0.3 (7):
COL11A1, PLEKHA7, GLIS3, FERMT2, EPDR1, SFRP4, C10orf53

Score below 0.1, mostly text-mined (80):
MMP9 ST18 PCMTD1 HGF PACC1 MFRP CHAT MTHFR NOS3 NTF4 SPARC TGFB2 ABCC5 CALCRL ATOH7 ABCA1 APOE AQP1 BRCA1 C3 CAT RUNX1T1 CDC42 CDR1 AKR1C4
COL1A1 CST3 CCN2 CTSD CYP1B1 CYP2B6 DBN1 DCN EIF2D ELN F2 GSTM1 HLA-DPA1 HSPA4 IL1A IL1B KDR LOX LOXL1 LOXL2 MMP1 MYOC NEB NT5E OGG1
PLXNA2 RAC1 CCL2 SOD2 SPP1 TGFB1 THBS1 TP53 PDE5A DPM2 OPTN TXNRD2 PDIA5 KERA TMCO1 PARL BIRC6 CIAO3 ACD OPA3 ZNRF3 MINDY4 FBLN7 HTR3C HTR3D
VSX2 EEIG1 PRSS56 LGTN LOC110599580
